microRNA set: hydrolase activity (GO:0016787)
Species: Homo sapiens
Database: miEAA, GO Annotations indirect mature

microRNAs (245):
hsa-let-7a-2-3p, hsa-let-7c-3p, hsa-let-7g-3p, hsa-miR-1-3p, hsa-miR-1-5p, hsa-miR-103a-3p, hsa-miR-103b, hsa-miR-107, hsa-miR-1184, hsa-miR-1205, hsa-miR-1224-3p, hsa-miR-1226-3p, hsa-miR-124-3p, hsa-miR-124-5p, hsa-miR-1257, hsa-miR-1258, hsa-miR-125a-3p, hsa-miR-1266-3p, hsa-miR-1273h-5p, hsa-miR-128-3p, hsa-miR-1285-3p, hsa-miR-1289, hsa-miR-1294, hsa-miR-1298-3p, hsa-miR-1306-5p,
hsa-miR-149-3p, hsa-miR-155-5p, hsa-miR-15b-5p, hsa-miR-17-3p, hsa-miR-1827, hsa-miR-183-5p, hsa-miR-185-5p, hsa-miR-1909-3p, hsa-miR-1910-3p, hsa-miR-1914-3p, hsa-miR-193b-5p, hsa-miR-196a-3p, hsa-miR-197-3p, hsa-miR-198, hsa-miR-19a-3p, hsa-miR-19a-5p, hsa-miR-19b-1-5p, hsa-miR-19b-2-5p, hsa-miR-19b-3p, hsa-miR-2052, hsa-miR-212-3p, hsa-miR-216a-3p, hsa-miR-216b-5p, hsa-miR-218-5p, hsa-miR-2276-5p,
hsa-miR-2278, hsa-miR-24-3p, hsa-miR-2467-3p, hsa-miR-27a-3p, hsa-miR-27b-3p, hsa-miR-28-3p, hsa-miR-296-5p, hsa-miR-298, hsa-miR-299-3p, hsa-miR-29a-3p, hsa-miR-29a-5p, hsa-miR-29b-3p, hsa-miR-29c-3p, hsa-miR-3065-3p, hsa-miR-30b-3p, hsa-miR-30c-1-3p, hsa-miR-30c-2-3p, hsa-miR-3122, hsa-miR-3145-5p, hsa-miR-3150b-3p, hsa-miR-3158-5p, hsa-miR-3170, hsa-miR-3183, hsa-miR-3187-3p, hsa-miR-3187-5p,
hsa-miR-3192-5p, hsa-miR-335-5p, hsa-miR-340-3p, hsa-miR-346, hsa-miR-3612, hsa-miR-3613-3p, hsa-miR-3615, hsa-miR-3658, hsa-miR-3681-3p, hsa-miR-3689a-3p, hsa-miR-3689b-3p, hsa-miR-3689c, hsa-miR-370-5p, hsa-miR-371a-5p, hsa-miR-371b-5p, hsa-miR-372-5p, hsa-miR-373-5p, hsa-miR-375-3p, hsa-miR-377-5p, hsa-miR-378a-5p, hsa-miR-378g, hsa-miR-3913-5p, hsa-miR-3924, hsa-miR-3934-5p, hsa-miR-3974,
hsa-miR-411-5p, hsa-miR-423-3p, hsa-miR-4257, hsa-miR-4266, hsa-miR-4271, hsa-miR-4282, hsa-miR-4284, hsa-miR-4293, hsa-miR-4306, hsa-miR-4323, hsa-miR-4434, hsa-miR-4435, hsa-miR-4469, hsa-miR-4474-3p, hsa-miR-4486, hsa-miR-4491, hsa-miR-450a-1-3p, hsa-miR-4516, hsa-miR-4529-5p, hsa-miR-4531, hsa-miR-4533, hsa-miR-455-3p, hsa-miR-4635, hsa-miR-4644, hsa-miR-4657,
hsa-miR-4661-5p, hsa-miR-4676-5p, hsa-miR-4693-3p, hsa-miR-4694-3p, hsa-miR-4695-3p, hsa-miR-4698, hsa-miR-4701-5p, hsa-miR-4716-5p, hsa-miR-4717-5p, hsa-miR-4723-3p, hsa-miR-4725-3p, hsa-miR-4728-5p, hsa-miR-4733-5p, hsa-miR-4747-5p, hsa-miR-4755-3p, hsa-miR-4757-5p, hsa-miR-4762-5p, hsa-miR-4772-3p, hsa-miR-4781-3p, hsa-miR-4784, hsa-miR-4786-5p, hsa-miR-4795-3p, hsa-miR-4802-3p, hsa-miR-490-3p, hsa-miR-493-5p,
hsa-miR-508-5p, hsa-miR-515-5p, hsa-miR-5189-5p, hsa-miR-5194, hsa-miR-5196-5p, hsa-miR-519d-5p, hsa-miR-519e-5p, hsa-miR-526b-5p, hsa-miR-548ae-3p, hsa-miR-548ah-3p, hsa-miR-548aj-3p, hsa-miR-548am-3p, hsa-miR-548aq-3p, hsa-miR-548j-3p, hsa-miR-548s, hsa-miR-548x-3p, hsa-miR-550b-3p, hsa-miR-5584-3p, hsa-miR-5703, hsa-miR-575, hsa-miR-578, hsa-miR-588, hsa-miR-6079, hsa-miR-6083, hsa-miR-6086,
hsa-miR-612, hsa-miR-615-3p, hsa-miR-616-5p, hsa-miR-629-5p, hsa-miR-640, hsa-miR-642a-5p, hsa-miR-650, hsa-miR-6501-3p, hsa-miR-6507-5p, hsa-miR-6510-5p, hsa-miR-6511a-5p, hsa-miR-6513-5p, hsa-miR-655-5p, hsa-miR-661, hsa-miR-663b, hsa-miR-665, hsa-miR-671-5p, hsa-miR-6719-3p, hsa-miR-6722-3p, hsa-miR-6724-5p, hsa-miR-6732-5p, hsa-miR-6736-3p, hsa-miR-6738-5p, hsa-miR-6744-3p, hsa-miR-675-3p,
hsa-miR-6758-5p, hsa-miR-6769b-3p, hsa-miR-6773-5p, hsa-miR-6779-5p, hsa-miR-6780a-5p, hsa-miR-6780b-5p, hsa-miR-6782-5p, hsa-miR-6783-5p, hsa-miR-6785-5p, hsa-miR-6787-3p, hsa-miR-6788-5p, hsa-miR-6790-3p, hsa-miR-6799-5p, hsa-miR-6817-3p, hsa-miR-6821-3p, hsa-miR-6827-3p, hsa-miR-6828-5p, hsa-miR-6832-5p, hsa-miR-6840-3p, hsa-miR-6849-3p, hsa-miR-6855-5p, hsa-miR-6856-5p, hsa-miR-6860, hsa-miR-6873-3p, hsa-miR-6878-3p,
hsa-miR-6883-5p, hsa-miR-6890-3p, hsa-miR-6890-5p, hsa-miR-6892-3p, hsa-miR-7106-3p, hsa-miR-7106-5p, hsa-miR-7108-5p, hsa-miR-7110-3p, hsa-miR-744-5p, hsa-miR-764, hsa-miR-765, hsa-miR-767-5p, hsa-miR-769-5p, hsa-miR-7705, hsa-miR-7851-3p, hsa-miR-874-5p, hsa-miR-887-5p, hsa-miR-93-5p, hsa-miR-939-3p, hsa-miR-944
